Disease: X-linked nonsyndromic deafness
Species: Danio rerio
Database: Alliance of Genome Resources disease annotations
Description: A nonsyndromic deafness characterized by an X-linked inheritance mode.
Identifier: DOID:0050566
Synonyms: X-linked deafness
Parent terms: is a nonsyndromic deafness; is a X-linked monogenic disease; is a sensorineural hearing loss
Child terms with annotated genes: X-linked deafness 4 (1); X-linked deafness 1 (2); X-linked deafness 6 (1); X-linked deafness 5 (1)
Evidence codes: IEA electronic annotation

Associated genes (2):
- prpsap2 (phosphoribosyl pyrophosphate synthetase-associated protein 2): implicated via orthology, IEA based on PRS1 (Sce)
- prpsap1 (phosphoribosyl pyrophosphate synthetase-associated protein 1): implicated via orthology, IEA based on PRS1 (Sce)

Further genes annotated to more specific terms (5):
- prps1b (phosphoribosyl pyrophosphate synthetase 1B)
- smpx (small muscle protein X-linked)
- prps1a (phosphoribosyl pyrophosphate synthetase 1A)
- aifm1 (apoptosis inducing factor mitochondria associated 1)
- col4a6 (collagen, type IV, alpha 6)
